microRNA set: NONMMUG015014
Species: Mus musculus
Database: miEAA, NPInter precursor

microRNAs (3):
mmu-mir-212, mmu-mir-132, mmu-mir-222
